# TG(14:1(9Z)/22:2(13Z,16Z)/22:1(13Z))

Organism: Homo sapiens
Source: Harmonizome dataset HMDB Metabolites of Enzymes
Set type: metabolite
Association: protein-metabolite associations by manual literature curation
Measurement: association by literature curation

Genes (34):
LIPF DGAT2 APOE PLB1 LIPG APOC3 PNPLA4 CETP CPT1A APOA4 CPT1B APOA1 MGLL LIPA MTTP CEL MOGAT1 CPT2 LPL PNPLA3 P4HB PNLIP LIPC SLC27A1 CES1
LIPE PNLIPRP2 DGAT1 APOB CD36 MOGAT2 APOA5 PNLIPRP1 MOGAT3

Link: http://www.hmdb.ca/metabolites/HMDB48190
